Relations of Homo sapiens RNU2-4P in curated interaction databases, through Pathway Commons

RNU2-4P interacts with ILF3 (BioGRID) [PMID 22751105].